microRNA set: UUCCUAC
Species: Homo sapiens
Database: miEAA, miRBase Seed family mature

microRNAs (1):
- hsa-miR-3685
